Organism: Candidozyma auris
Source: Gene Ontology annotations
Aspect: biological process
Evidence codes: IEA electronic annotation

Genes annotated directly (1):
- CJI97_000604: acts upstream of or within, IEA

GO term: leukotriene biosynthetic process
The chemical reactions and pathways resulting in the formation of leukotriene, a pharmacologically active substance derived from a polyunsaturated fatty acid, such as arachidonic acid.
Identifier: GO:0019370
Synonyms: leukotriene anabolism; leukotriene biosynthesis; leukotriene formation; leukotriene synthesis
Parent terms: is a leukotriene metabolic process; is a icosanoid biosynthetic process
